Organism: Canis lupus familiaris
Source: Gene Ontology annotations
Aspect: biological process
Evidence codes: IBA biological aspect of ancestor; IEA electronic annotation

Genes annotated directly (2):
- SLC66A1 (solute carrier family 66 member 1): involved in, IBA; IEA
- SLC38A3 (solute carrier family 38 member 3): involved in, IEA

Further genes annotated to more specific terms (2):
GLS, NAGS

GO term: intracellular amino acid homeostasis
A homeostatic process involved in the maintenance of a steady state level of amino acids within a cell.
Identifier: GO:0080144
Synonyms: cellular amino acid homeostasis
Parent terms: is a intracellular chemical homeostasis
Child terms with annotated genes: intracellular glutamate homeostasis (2)
